GO term: negative regulation of cardiac myofibril assembly
Species: Canis lupus familiaris
Database: Gene Ontology annotations
Description: Any process that stops, prevents or reduces the frequency, rate or extent of cardiac myofibril assembly.
Identifier: GO:1905305
Synonyms: down regulation of cardiac myofibril assembly; down regulation of cardiac myofibril development; down regulation of cardiac myofibril morphogenesis; down-regulation of cardiac myofibril assembly; down-regulation of cardiac myofibril development; down-regulation of cardiac myofibril morphogenesis
Parent terms: is a negative regulation of cytoskeleton organization; is a negative regulation of organelle assembly; is a negative regulation of supramolecular fiber organization; is a regulation of cardiac myofibril assembly; is a negative regulation of cardiac muscle cell differentiation
Regulates: negatively regulates cardiac myofibril assembly
Aspect: biological process
Evidence codes: IEA electronic annotation

Genes annotated directly (1):
- SMAD4 (SMAD family member 4): involved in, IEA
